Escherichia coli IAI1: curated Gene Ontology annotations
Source: UniProt-GOA
Evidence codes: ISS sequence or structural similarity

glycerol metabolic process (biological process, GO:0006071)
- glpK (Glycerol kinase): involved in, ISS

glycerol kinase activity (molecular function, GO:0004370)
- glpK: enables, ISS

magnesium ion binding (molecular function, GO:0000287)
- cof (HMP-PP phosphatase): enables, ISS

phosphatase activity (molecular function, GO:0016791)
- cof: enables, ISS

protein homodimerization activity (molecular function, GO:0042803)
- hemF (Oxygen-dependent coproporphyrinogen-III oxidase): enables, ISS
